MYC-19796622
Mus musculus, Enrichr library ESCAPE

Study: PMID:19796622
Set type: gene sets from embryonic stem cell studies: binding targets, perturbation responses, interactions and screen hits
Resource: http://www.maayanlab.net/ESCAPE/

Up-regulated or higher (613):
1110032F04Rik, 1700001L05Rik, 1700010K24Rik, 1700027J07Rik, 1700028I16Rik, 1700034H15Rik, 1700046C09Rik, 1700100L14Rik, 1700108F19Rik, 1810012K08Rik, 1810059H22Rik, 2210416O15Rik, 2310065F04Rik, 2410004I01Rik, 2410124H12Rik, 2410198J08Rik, 2510009E07Rik, 2610300M13Rik, 4632433K11Rik, 4921533I20Rik, 4930429E23Rik, 4930452G13Rik, 4930502C15Rik, 4930509E16Rik, 4930529C04Rik,
4933407I18Rik, 6230400D17Rik, 6330444E15Rik, 9430024C03Rik, 9530059O14Rik, A230006K03Rik, A630034I12Rik, Aatf, AB041806, Abcc8, Abhd14a, Abhd14b, Acaca, Acer2, Ackr4, Acot5, Actn2, Acy1, Adamts14, Adamts17, Adamts19, Adarb1, Adgrb2, Adh6a, Adhfe1,
Aff2, AI314180, AI317395, Aif1l, Airn, Ak3, Ak7, Akt1, Alpl, Ammecr1, Amn, Angptl4, Ankrd28, Ankrd34a, Ankrd9, Aoc2, Apba2, Apol8, Arhgap22, Arhgap9, Arhgdig, Arrdc2, Art4, Asb16, Ascl2,
Asic1, Asphd2, Atf7, Atg9b, Atp4a, Atp6v1c2, Atxn1, AW011956, AW822252, AY074887, B230206L02Rik, B3gat2, B930001P03Rik, B930036G03Rik, Batf3, Baz1a, Bbof1, BC017612, BC055111, BC061237, Bcap29, Bcl11b, Bdkrb2, Best2, Bmp6,
Bmp7, Bmp8b, Bola2, Bsn, Bspry, C130036L24Rik, C1ql1, C2cd4a, Ca12, Cables1, Caln1, Calr3, Camk2b, Camkk2, Camkv, Cartpt, Casr, Cbs, Ccdc116, Ccdc137, Ccdc30, Ccdc40, Ccne2, Cd109, Cd59b,
Cd6, Cdh15, Cdk6, Cdkn2a, Cebpa, Cela1, Ces5a, Cfap144, Cfap91, Cfi, Chchd2l2, Chchd4, Chlsn, Chst11, Chst13, Chsy1, Ciart, Cidec, Cilp, Cimap3, Cimip3, Clec4a3, Clic5, Clic6, Cmss1,
Cnksr2, Cntnap2, Coa6, Col25a1, Comtd1, Coxfa4l3, Cpeb1, Cpne7, Ctcflos, Ctrl, Cyp1a2, Cyp26b1, D030028A08Rik, D630045J12Rik, D830036C21Rik, Defb42, Dennd4b, Dgat2, Dhodh, Dio3, Dipk1b, Diras1, Dleu7, Dlk1, Dlx1as,
Dnajc11, Dnajc6, Doc2a, Dph3, Dram1, Dtd1, Dtx1, Dusp2, Dync2i2, E130006N16RIK, E330022O07, Ecsit, Egfl8, Egr4, Ehbp1l1, Ehf, Eif4e3, Elavl1, Elavl2, Elovl4, Endog, Entpd2, Ephx3, Espn, Esx1,
Etv2, Eva1a, Fabp5, Fam110d, Fam151b, Fam217a, Fam240a, Fam246a, Fam78a, Faxc, Fbn2, Fbxo17, Fbxw13, Fgf8, Fgfbp3, Fgfr4, Fhad1, Fkbp11, Fkbp6, Flvcr1, Fmo1, Fndc4, Frat1, Frmd3, Frmpd1,
Fstl3, Fut4, Fut9, Fzd9, Galnt14, Galnt16, Galnt6, Galntl5, Garem2, Gchfr, Gdf1, Ggt5, Gja4, Gjb3, Gjc3, Glod5, Gls, Gls2, Glt1d1, Gm11413, Gm266, Gm7160, Gm725, Gmip, Gne, Gng7,
Gngt1, Gnmt, Gnptab, Gpr137c, Gpr155, Gpr27, Gpx6, Grid2, Grm5, Gsto1, Gstt4, Gt(ROSA)26Sor, Gzmg, Hapln4, Has1, Havcr1, Hbb-bh1, Helt, Hes5, Hesx1, Hgd, Hhex, Hic1, Hilpda, Hivep3,
Hjv, Homer2, Hoxa6, Hpdl, Hs6st2, Hsh2d, Htr5b, Htra2, Icam4, Idi1, Ifi30, Igfbp5, Ighv6-7, Ighv7-3, Igll1, Il12rb1, Il22b, Il24, Impdh1, Inka1, Insyn1, Isyna1, Jag2, Josd1, Jph4,
Kazn, Kcnf1, Kcnip2, Kcnj4, Kcns1, Kif12, Kif6, Klhdc1, Klhl3, Klhl42, Klrg2, Krt28, Krt34, Krt86, Krt88, Krtap4-16, Lcn2, Ldha, Lefty1, Lefty2, Lgals12, Lgalsl, Lgi2, Lhx1, Lhx3,
Liat1, Tbx1, Lmo1, LOC432961, LOC433390, LOC433524, LOC434335, Lrrc24, Lsmem1, Ltb4r2, Ltc4s, Mafk, Map6, Map7d2, Mars2, Matr3, Mcmdc2, Mcrip2, Meig1, Mettl13, Mfng, Mfrp, Mfsd2a, Mipol1, Mir100hg,
Mllt11, Mlxipl, Mmp15, Mob3b, Mobp, Mpp3, Mt1, Mt4, Mtap, Mtfp1, Mxi1, Myoc, Myom2, Nabp1, Nat8l, Ncs1, Necab2, Nefh, Nek6, Nherf4, Nhp2, Nkd2, Nkpd1, Nkx1-1, Nkx2-4,
Noa1, Nop16, Nppa, Npr3, Npw, Nr1d1, Nr1d2, Nr1h4, Nrarp, Nt5c3, Ntpcr, Nubp2, Nudt15, Nudt19, Nxpe3, Or12j3, Or13g1, Or1x2, Or4c116, Or56b1b, Or5b117, Or6b13, Or6c203, Or8g26, Oxct2b,
P2ry2, P3h2, Pag1, Paqr9, Pcsk4, Pcsk9, Pde4a, Pdxk, Pdxp, Pecam1, Peg12, Per2, Pex11a, Ggt1, Phgdh, Phlda2, Phox2a, Pik3r5, Pitx1, Pitx2, Pla2g12a, Plac1, Plcl2, Plk5, Pllp,
Plxdc1, Pnpla5, Podxl, Rbp4, Rbp7, Polr3h, Ppargc1b, Ppif, Ppp2r2c, Ppp3r2, Prdx3, Prdx6b, Prkag1, Prkar2a, Prl8a2, Prodh, Prok2, Prph2, Prr18, Prrc1, Prrt4, Prss32, Prss41, Psmb10, Pstpip2,
Ptchd4, Ptger3, Pth1r, Ptpru, Pus7, Pus7l, Pycr2, Pycr3, Rab20, Rab33a, Rab3a, Rac3, Rasl10a, Rdh11, Rec114, Redrum, Reep6, Retsat, Rflnb, Rgs11, Rln3, Rnase2b, Rnf151, Rpe65, Rpp25,
Rprml, Rps6kl1, Ryr1, S100a5, Cabp1, Saa2, Saal1, Sack1e, Sack1f, Scn2b, Sdc1, Sdc4, Sfmbt2, Sfrp2, Sfrp4, Sfxn1, Sgcg, Sgo2b, Sgpp1, Sh2d5, Shmt1, Simc1, Slc10a4, Slc14a1, Slc16a1,
Slc16a10, Slc19a1, Slc20a2, Slc22a7, Slc24a1, Slc24a5, Slc25a33, Slc25a35, Slc25a42, Slc29a2, Slc2a6, Slc35g2, Slc35h1, Slc38a3, Slc5a6, Slc60a2-ps1, Slc7a1, Slc7a6, Slc7a6os, Slc7a8, Slc9b2, Slitrk5, Slx1b, Smoc1, Snn,
Snorc, Socs4, Sox18, Sox8, Spag4, Spata25, Spata31d1e, Sphk1, Spink5, Spmip11, Spryd7, Srl, Srm, Ssbp4, St3gal4, St6galnac4, St6galnac6, Stac, Stc2, Stxbp5l, Syde2, Syne1, Syngr3, Syt12, Syt16,
Tasp1, Tatdn2, Tbc1d4, Tbx18, Tcam1, Tead4, Tef, Tex54, Tfap2c, Tfec, Thoc5, Tigar, Tmem116, Tmem121, Tmem158, Tmem238, Tmem41a, Tmem69, Tnfrsf21, Tnni3, Tns2, Tns4, Tomm5, Top1mt, Tph1,
Trim47, Trim54, Trim67, Trnt1, Trp53rkb, Tspan4, Ttc22, Ttll3, Tub, Tunar, Txn1, Ubox5, Ugcg, Usp2, Usp36, Usp50, Utp15, Vps37d, Wdr4, Wnk4, Wnt3a, Wnt5b, Xpo4, Xylb, Ydjc,
Zc3h8, Zdhhc14, Zfp109, Zfp280c, Zfp420, Zfp781a, Zfp786, Zfp865, Zfp874b, Zg16, Zmynd19, Znrf3

Down-regulated or lower (1371):
A730036I17Rik, Pdha2, Spesp1, Pak5, Speer4d, MSZF81, Tsga8, G6pc1, Rps2-ps5, Rasgrf2, Gprc5c, 6430503K07Rik, Mall, Prlr, Cped1, Ryr3, Mir670hg, F8, Arhgap6, Thsd7a, 4833418N02Rik, Isg15, Plekhg2, Sash1, Ccno,
Aqp9, Tmem106a, Dmrtc2, Neat1, Ntng1, Rgs8, Tdpoz1, Laptm5, Lmntd2, 2700033N17Rik, Fcgbp, Pax8, Bcl11a, Scn2a, Plekhf1, Vmn2r26, Fam236c, B830004H01Rik, Prkcb, Rnls, Gadd45g, Gbp6, C1qtnf9, Psd3, Cyp2j9,
Hc, Adam10, Nek5, Hrc, GM5328, Mmp11, Adgrg4, Serpinb6d, Usp17la, E130120C16Rik, Nbeal1, F420015M19Rik, Gabrb3, Dnah7a, Cryba1, Kcnt2, Igkv4-92, Cdh9, 5430401F13Rik, Ccr6, Wnt5a, Tmc2, Fat3, Patl2, Paqr6,
Adgrf5, Ankrd35, Elovl7, Crct1, Rhof, C230066G23Rik, Tlr5, Gpr160, Parp4, Thbs1, Fah, Samd9l, BC034902, 2410137M14Rik, Lhfpl5, 5430427N15Rik, Ooep, Rtl8c, Defa17, Slc22a20, Sp5, Il13ra1, Col2a1, Dner, Fgf22,
Lgals4, H2az2, Krtap21-1, Ptpn5, Rnf152, Alox12e, Pcdh17, Vgll3, 1700108N06Rik, Rap1gapos, Pax7, Htr1b, Ngfr, Nrep, Slc22a23, H2bc22, AF067061, Rxrg, Igkv4-86, Slc22a28, Plcb1, Gm20558, A830039N20Rik, Pnma5, C230088H06Rik,
Col14a1, Oas2, Kcna6, Magee2, Gmnn, Defa6, Alpk3, Foxd3, Gfra3, Myrfl, Bcar1, Thnsl2, 1700069L16Rik, Gdpd2, Nxf3, 4930588G17Rik, Sult1b1, 2700012I20Rik, Epas1, Gm38414, Gabrr3, Aspa, Ccn3, Slc15a1, Ttn,
Ppil6, Zhx1, Kl, Alox15, B230119M05Rik, H60c, Gbp2, B230362B09Rik, 1700052K11Rik, Tpk1, Tapbp, Defa1, 9530091C08Rik, 6720475J19Rik, Gpm6a, Ifng, 2310003L06Rik, Prl8a9, Cstad, 5033426E14Rik, Aff1, 9430041J12Rik, 9430099N05Rik, Msantd5f6, Rtl1,
Tcaf1, Serpinb1b, Xlr, Apol7e, Tmc5, Raxos1, Plscr4, Apol6, Fhl4, Ca2, Porcn, Fgf1, Scin, Vrtn, Serping1, Adamts15, Ano1, Urah, Trpv5, Sall3, Ptprd, Mycn, Alppl2, Abcb1a, F2r,
Arhgef26, 4930412F09Rik, Pcdha4, Ciita, Teddm3, Vtcn1, Prkg1, Pcdhb20, Serpinb9e, Rab39a, Tubb2a, Aass, Loricrin, Mfsd6, Meox1, Vwa3b, Adgrl2, Or8d6, Bnipl, 2810459M11Rik, Sh2d3c, Optn, 2010315B03Rik, Fam162b, 0610005C13Rik, Hspb3,
Platr21, Sned1, Grik3, Megf11, Dpysl3, Pex5l, Plxdc2, Tpo, Adamtsl1, Clvs2, Slc25a31, Gpx7, Hmcn1, Il17re, Lgals6, Speer4cos, Unc79, Glb1l, Shpk, Cds1, Neb, Stx2, Tstd1, 9230117E06Rik, A930012O16Rik,
Fetub, Tex26, Ceacam2, Tead3, Usp9y, Wdr86, Zfp641, Rufy3, Plcxd1, Tbc1d9b, Bcam, Syne2, Efhd1, AI427809, Zic3, GM1467, Cd207, Msantd5f1, Fthl17a, Sis, BC020535, Pdlim3, Prss46, Ccdc110, Blnk,
Btnl9, Aggf1, Herc3, A730094L24Rik, Cfap20dc, Grik4, Igkv4-57, Armcx2, Myof, AU018829, Ncam1, Accsl, Zfp618, Spsb4, Apod, Ptprj, Mbd5, Tic1, A930001A20Rik, 5830411K21RIK, Sh3gl3, BC032203, Dpys, A430060F13Rik, Pramel48,
Zfp264, Scgb1c1, D730045A05Rik, Mtcl3, Adgrl3, Phf21a, Lrrn2, Lef1, Naip5, Kng1, Ildr2, Duxf3, Vil1, Agxt, 1810007D17Rik, Defa3, LOC56304, Zdhhc19, Serpinb10, Trim12c, Phf11d, Ctif, Xlr5c, Or2y7, Nkx6-3,
Kcnt1, Or2y14, Rnd3, Eif1ad15, Tmem200a, Gabbr1, Spink1, Pabpc6, Bend5, Gsap, Kcnq1, Zbbx, Fst, Cntln, Slc2a4, GM7844, Zdhhc22, Rtp4, Vax1, Ccdc28b, Vim, Aff4, Ccser1, Cntfr, Tdpoz4,
Zfp608, Ccdc136, Vmn1r227, Tktl2, Bcl2l15, Pdlim2, Snurf, Trim43b, Itm2b, Trim34a, Fam170b, Usp17lc, Nagk, Anxa10, Chrna1, Rfpl4b, Sync, Myl9, Shisa4, Zfp518a, Nab2, Snca, Kbtbd6, Ildr1, Klhl6,
Ccdc149, Pkhd1, Mymx, Fsip1, Gm9796, Or3a10, Acta1, Ms4a10, Egr1, 1700013H16Rik, 1700024G13Rik, Trav7-4, Or2y13, Obox3, Axin2, Atp12a, D630039A03Rik, B3gnt5, Shc3, Slc6a1, P3h4, Col5a2, Cyp2j6, Synj2, Tgfb1,
Bcl6, Lox, Slc23a3, Gprin1, Klra12, AU022751, A930037O16Rik, Il3ra, Epha1, A330009N23Rik, Meg3, Tmprss11c, Defb36, Sh3rf2, LOC676330, Susd2, Sncaip, Kynu, Tril, Fgf10, A330048O09Rik, 4930486L24Rik, A130078K24Rik, Fgg, 3830612M24,
Tnfsf13os, Tmem213, Ptpn13, Pla2g2c, Sema3e, Vat1l, Fbp1, Fras1, Cxcl17, Or8g34, Adad1, Sh2d1a, Mov10, Trib2, Apoe, Gbp3, Gm11346, Myot, Ptn, Gm5447, 1700097N02Rik, Fthl17e, Dnah8, Mgll, Lama3,
Gm5134, Ccna1, Eif1a, Chrnb2, Vmn2r-ps105, Plcxd3, Cald1, Dop1b, Dcn, Gm7929, Ica1l, Txlnb, Pias3, Rapgef4, Rab19, Ghr, Clca1, Lemd1, Il10, Nr0b1, Syk, Atosb, Prkch, Gbp2b, Syndig1,
Gm94, LOC665276, Ndufb11b, Hoxc12, CYPT8, Hexb, Izumo4, Cachd1, Or10a5, 9530082P21Rik, Rab9b, Strip2, Dcstamp, Cyp7b1, Selenop, Wwtr1, Tspan2os, Xdh, Cldn1, Ctsh, Dock10, A730049H05Rik, Slc25a23, Casp4, Actn3,
A330035P11Rik, 4933432G23Rik, Vax2os, Hoxd1, Scg3, LOC545174, Rgma, A530040E14Rik, D430019H16Rik, Tubal3, Plekhs1, Vmn1r174, Cytl1, 9130015A21Rik, Irgm2, Tnfrsf17, Gstk1, Cmklr2, Tafa3, 9330159M07Rik, Defa24, Ms4a14, Platr7, Defa23, Fbxl7,
Rarb, Cmya5, Gm5820, Spp1, Gna14, Tenm4, Prickle2, Cnrip1, 1600029I14Rik, Sftpd, Slc49a3, Dll1, Gm16412, EST974366, Spata13, Kdr, Zfp423, Tmem92, ODZ3, Igkv1-132, Sypl2, Pcp4l1, Avpr1a, Armcx1, Tmeff2,
1700003E24Rik, Ebf1, Slc19a3, Fmo5, Glb1l2, Xpnpep2, Peli3, Pnrc1, Nrxn1, Zeb2, Or6c215, Oas1a, Cd200r2, Phldb2, Tgfb1i1, Irs2, Sorcs2, Aox3, Ang2, Mastl, Tasor, Gprasp1, Ptprt, Manba, Eldr,
Etv1, Gm9725, Pdgfrl, Slc16a9, Pdzph1, Cntnap3, Esp6, Kif1a, Cyp2s1, Trpm3, Adcy2, Nfatc4, Gm5301, Cdh17, S100a7l2, Pla2g4c, Cyp2j13, Dpp6, Nkapl, Glis3, Cd55b, Prex2, Nalcn, Abca1, Cxcl12,
Wdr64, Gm10643, Ulbp3, Pdhx, Pramel6, Baiap3, 4930455B14Rik, Sv2a, Rbfox1, Ctf2, Cstdc4, Tle4, Cass4, Coch, Kdm4c, Sphkap, Gm10760, Ppara, Ppp2r2b, Gsg1, Timp3, Trim38, A230055J12RIK, Kcnh8, Ropn1l,
Prkcg, Spata22, Defb13, Fezf2, Tox3, Slc18a1, Elf1, Vstm5, Arhgef38, Dlx6, Ctxn3, Or5k1, Tpcn1, LOC380994, AU018797, Rigi, Gulo, Cdrt4, Fbxl21, Scml2, Or10al4, Smim5, Cntn1, RP23-330D3.5, Ntn1,
Arl4c, Slc46a3, D630024D03Rik, Sulf1, Wdr47, Nme2, Vwa5b2, 1810062G17Rik, Atoh1, 9430085M18Rik, AI747699, Gbx2, Defa29, 4833419F23Rik, Tmem45a, Gm5891, Dusp10, Pdgfa, Csmd2, 4931440P22Rik, Vwde, Xlr4b, Tmsb15a, Grp, Prl2c3,
E330033J05Rik, 1700063H04Rik, Tcim, E030042N06Rik, Dync1i1, Asprv1, Mrc1, Itih6, Phactr2, Or52a20, Slco1b2, Rhox8, Slc38a5, Csta1, Efnb2, Tspan1, Fcgr2b, Barx1, Kalrn, CLCA4, Xlr3a, Vwa5a, Cpxm2, Lmo4, D6Ertd160e,
Meis2, Svet1, Mapk10, B430319G15Rik, Akr1c18, Insc, Myo1f, Etfdh, Mmp16, Sly, Pgr15l, Akap19, A2m, Inca1, Semp2l2b, Mcpt-ps1, Flt4, 6720422M22Rik, Chn2, Scgb3a1, Mycbpap, EG666692, Klhl7, Chrd, Asb17os,
Syndig1l, Pirt, Rab15, Dnah11, Nat8f2, Gpr83, Castor2, Ldlrad4, Igsf10, Xlr3c, Bst1, Meis1, Ift70b, Cripto, Dpp4, Gm1322, Ssxb1, Zbtb20, Rtbdn, Gm16478, Apob, Lgals3, Ppp1r14d, Sgk1, Morc2b,
Akap14, Bmal1, Grhl2, Pyy, Rax, Htra1, Rfpl4, Semp2l1, Rbm41, Sh3tc2, Sult1c2, BC080695, Tspan2, Hoxb4, Lrrn1, N4bp2l1, B830012L14Rik, Nxnl2, Pdyn, Edn2, Pdzd2, Fhip1a, Ms4a6d, Or1e1c, A830052D11Rik,
Tgtp1, 2310043M15Rik, Meox2, Gap43, Gng13, Ift172, Pla2g10, Vmn1r32, 4933438K21Rik, Aph1b, Crocc2, Myocd, Cldn23, 1600010M07Rik, Pdzrn4, Gad1, Gulp1, 9430096G21Rik, Tuba3b, Prnp, Slx, Alpk1, Nebl, Fam3d, Mcf2,
Wt1, 2900041M22Rik, Wls, Mpz, A930024E05Rik, Khdc1a, Xlr4c, Ripply1, Rian, Obox6, A230083N12Rik, 4930428D20Rik, 4831410D14, Apln, Pramel7, Fgf17, LOC100045026, 1700001J03Rik, Akr1b8, Ablim2, Kansl1l, Ccl2, Dnaaf9, Tdpoz3, Tbx22,
Cdh10, Bhlhe22, Tgfbi, Tmprss11d, Plekhb2, BC019510, Dmrt3, CYPT9, Decr1, Phactr1, Aadat, Thrb, Or6b3, Nckap5, Spns3, Hbp1, Qpct, Gstt2, Cypt12, Sgms2, Nrcam, Dock2, Phf11c, Usp26, Gata3,
C030027H14Rik, Rnf180, Ppp1r36, 5330413P13Rik, Pcdh18, Fam3b, Cmtm3, Rnf112, Atp2b3, Zmat1, Cdkn1c, Wfdc15a, 1700001F09Rik, 4930546C10Rik, GM1315, ABP1, Arg2, Arnt2, Pgm5, Dnah6, 4833414E09Rik, Nrg1, Cpne6, Nlgn3, Ddah2,
Pla2g7, Cnn1, Erg, Kdm4d, Gm12866, Tmprss5, LOC432488, Map7d3, Trav7d-6, Flvcr2, Tex13b, Dmrtc1c1, Fgf20, Has2, Cfap161, Ankrd66, Ppp1r2-ps7, Adgrg6, Ttc12, BC052688, Upk3b, Cpb2, Ptger2, Fgl2, Tmem252,
Ppp1r1a, Emp1, Tbx4, Lrp2, Slitrk3, Mtch1, Ccng2, Ifit2, Notum, Map2, Ackr5, Enox1, Cacna1s, Mpp4, Ca3, C330002G04Rik, Ccn2, Fam236e, Cd55, Krtap4-13, Kctd16, GM257, Hoxaas2, Fam219aos, Lcn8,
Nab1, Slc35d3, Cd1d2, Igkv4-63, Cdkn3, Scn3a, Proca1, Atp1b2, Or2y1g, Tm9sf5, Adgrv1, Adam25, Efcab14, Stk32b, Rcan2, Klk13, Myom1, Igkv4-57-1, Clcn2, Spaca1, Or6c217, Vmn1r33, E130006D01Rik, C330004P14Rik, Abcb5,
LOC676870, Vmn1r23, Cyp4f15, E430024C06RIK, Lats2, 4930453H23Rik, Zim1, Spdye4b, E330037M01Rik, AY761184, Acoxl, Npy, Nckap1l, Rbms1, H2-M5, Tmprss12, Tfap2d, Fxyd6, Hoxd11, Hivep1, D730003K21Rik, Gm9918, Cenpf, Igkv4-69, Serpina1f,
Mocos, Efcab10, Epha4, Kctd8, Or7e165, Ebf2, Lpp, Capn2, Zswim6, Colec12, Oprk1, Nudt12, Lonp2, Kat2b, Zfp810, Styxl1, Rsph4a, Pbp2, Flnb, Tmem98, Dst, Fam111a, Srgap1, Basp1, Zcchc12,
Marveld1, Ssty1, Pde5a, Ctxnd2, Onecut2, Mael, 1700045I19RIK, Zfand4, Slc7a10, Slc2a1, Brdt, Ephx2, 9530062K07Rik, 6720467L15RIK, Adrb1, Or1e1, Zfpm2, Rnf39, Pramel17, Atp1a4, Cyp2j11, Lpar1, Stk31, Tmem88, Cyb5r2,
Gm8978, E030011O05Rik, Or8b57, Foxa1, Cylc2, AI854517, Cfap299, Fstl1, Ltb, Xlr4a, Orai1, Timp4, Sh3tc1, Smc1b, Cdkn1b, Tdpoz2, 3100002H09Rik, 2210409E12Rik, Psme2, Olig3, Cntn5, Speer5-ps1, 2210418O10Rik, 2610307P16Rik, Vwf,
Nap1l5, Adh7, D13Ertd42e, Ctdsp2, Or8b35, Kcnj12, Id1, Sp140l2, Lrriq4, Abi3, Ahsg, Pcdh8, Spz1, Zkscan2, Or8k35, Alcam, Slc13a4, Psmb8, Prmt8, Tac4, Macf1, Adcy10, Zbtb2, Map1a, Ercc4,
Ankrd22, Nmi, Gm4856, Plce1, 1810059C17Rik, 9430078K24Rik, Strn, Cst13, Speer8-ps1, Mras, GM1354, Trim16, P2ry6, Adam23, Bmp8a, Zcwpw1, Mcc, Sesn3, Hoxa5, Cps1, Camk1d, 1810065E05Rik, Hspb1, EG633089, Aox1,
Igf2bp1, Limch1, Spock3, Rad51ap2, Rassf9, Crispld1, Efcab11, Inpp4b, Dnajb14, Mpped2, Psg16, Clxn, Tspyl5, Xirp2, Ccdc150, Dusp6, Plekhh1, Spata1, Calcr, Smarca1, Zyx, Msh4, Pea15a, Tbx15, Ifit1,
B3gnt8, Rhcg, Vasp, Efcab9, Gabra1, Gbp8, Chad, Spa17, Gm11545, 4930519F16Rik, Dpf3, Fbxw19, C1qtnf1, Spaca9, Casq2, Parp14, Serpinb9g, Slc26a1, Gbx1, Pou3f1, Zscan4c, Lmo7, 4732490B19Rik, 9330159F19Rik, 4932431L22Rik,
Prr5l, Vsig2, Sema5a, Ulbp1, Styxl2, Ly6g6f, Lurap1l, Hoxa1, Uba1y, Igfals, Prss35, Psme1, Fbxw10, Map3k8, Tex35, Baalc, Fmn2, Letm2, Caps2, Masp1, 1700030C10Rik, Krtap6-5, Egfl6, Ms4a7, Setx,
1700048B10Rik, 1700041G16Rik, Chrm3, Igk-V8, Spmip7, Actg2, Pak3, Ubtfl1, Bltp1, Cox8c, Insm1, Gm4890, Vmn2r123, Myo6, Pde9a, Slc16a7, E130202H07Rik, Mapk4, Gm8229, Majin, EG546540, Kmt2c, Rhoc, Vstm2b, Calr4,
Coxfa4l2, Fxyd4, Ptprz1, Sox6, Itgb8, Ppm1j, Plekhg1, Cfc1, Oas1d, Ano2, Malat1, H2bw2, 5730596B20Rik, H1f6, Armcx3, Slc52a3, Tarm1, Cyp11a1, Pramel31, Eci3, Ugdh, Napsa, Vegfc, F830001A07Rik, Tex11,
Myc, 6720468P15Rik, Apol7b, Lgr6, Otud7a, Ebf4, Hacl1, Slc35f1, Alox12, Igkv4-68, Gal3st4, Commd3, Nlrc4, 9430065F17Rik, Tmsb4x, GM787, Gm839, Pls3, Morc1, Cage1, Cox7b2, Efhb, Hmces, Me3, Tmtc2,
Kcnab2, Gm7932, Ceacam1, Drc1, 4930556M19Rik, Gm525, Atp13a4, Fam13a, Pten, Amotl2, Neurod5, Cmbl, RP23-64F17.3, Ccnb2-ps, Hoxb1, Crip3, 1810024B03Rik, Asz1, Cyp2a4, Col11a1, Ramp1, Lamc2, EG620532, A930007A09Rik, Itga8,
Irgm1, Pof1b, Dubr, Arsi, 4930599N23Rik, Gpc4, Phc1, Gramd1c, Cysltr2, Sp8, Tfap2b, Cdhr1, Arhgef9, AI429214, Adam22, Igkv4-90, Frmd4b, GM1291, Hivep2, Nfe2l3, BC068157, Cyld, Kcne5, Igh-V3660, Gfra1,
Stx3, Adipoq, 4930578G10Rik, Piwil4, Meioc, Mir124a-1hg, Dleu2, Or8b40, Nos1, Trim2, Runx1t1, Camk2n1, Niban1, D2Ertd168e, Tagln, Trav13-5, Csrnp1, Enah, Pbx1, Cabs1, Ctsm, Cdh11, Treml4, Mirg, 4932412D23Rik,
Scgn, Clnk, Cxcl10, Igkc, Nkain4, Ren2, Oas1c, Defa-rs10, Srrm4, Skor1, Syt1, Tph2, Atp2b2, Col4a6, Pamr1, 2810403G07Rik, Flrt2, Gria3, Alox5, Scnn1g, Pcyt1b, Arhgap18, Mex3b, Dlgap1, Slc9a2,
Pclo, Zmat4, Rarres1, Clec10a, Ano5, Serpinb6c, Aire, Defa4, Slc22a30, Sclt1, Ift70a1, Arl4d, Pramel39-ps, Glra2, Rims2, Sema6a, Csf3r, Maml2, Adamts9, Trim43a
